carbonate dehydratase activity
Homo sapiens, Harmonizome dataset GO Molecular Function Annotations 2025

Catalysis of the reaction: H2CO3 = CO2 + H2O. (Gene Ontology, GO_0004089)

Link: http://amigo.geneontology.org/amigo/term/GO:0004089
Set type: molecular function
Association: gene-molecular function associations from curated gene annotations
Measurement: association by literature curation

Genes (13):
CA2, CA9, CA4, CA6, CA5A, CA13, CA12, CA5B, CA7, CA3, CA14, CA1, GKN1
